# Imerslund-Grasbeck Syndrome 2

Organism: Rattus norvegicus
Source: Rat Genome Database disease ontology annotations
Evidence codes: ISO sequence orthology

Genes annotated directly (1):
- Amn (amnion associated transmembrane protein): ISO from OMIM; ISO from ClinVar PMID:12590260; ISO PMID:17114957

Identifier: DOID:9007240
Synonyms: IGS2; Imerslund-Grasbeck syndrome type 2; megaloblastic anemia-1, Norwegian type; megaloblastic anemia, Norwegian type; MGA1 Norwegian type
Parent terms: is a Imerslund-Grasbeck Syndrome
